# gga-miR-7462-3p

Organism: Gallus gallus
Source: miRDB v6.0
Method: targets predicted by MirTarget, scored from 50 to 100; a score above 80 is most likely real

Predicted targets, score 80 to 90 (50):
SEC11A, WDR4, CLASP2, TCF3, ETV1, PCDH11X, LOC769000, QKI, EIF5B, CKS1B, UHRF2, RARB, GFRA1, PTPRB, AGO3, CDH11, CPSF6, LECT1, PTPN1, COL4A1, ZNF236, DSTN, PABIR2, FAM126A, GID8,
CA7, SELENOF, MAN1A1, NXPE3, DCUN1D4, FBXL4, DNAAF9, SLC30A4, WDR33, JKAMP, LRRC1, BBS7, KIAA1191, ADGRB3, CRIP2, ATP13A3, CDK6, SLC8A3, EXOC1, RAB11FIP2, RNF170, AGO1, CRAT, UBR7, STRADB

Predicted targets, score 90 to 100 (16):
- ZNF555 (zinc finger protein 555)
- CYR61 (cysteine rich angiogenic inducer 61)
- KPNA3 (karyopherin subunit alpha 3)
- PSAP (prosaposin)
- ENTREP1 (endosomal transmembrane epsin interactor 1)
- LOC423176 (astacin like metalloendopeptidase 1)
- SATB1 (SATB homeobox 1)
- IPO7 (importin 7)
- OSBPL9 (oxysterol binding protein like 9)
- LCA5 (LCA5, lebercilin)
- STAG2 (stromal antigen 2)
- JMJD1C (jumonji domain containing 1C)
- BEND4 (BEN domain containing 4)
- TLL2 (tolloid-like 2)
- LOC423629 (uncharacterized LOC423629)
- XRCC4 (X-ray repair cross complementing 4)

Transcript models since retired from RefSeq, score 80 or more (25):
- XM_015281434
- XM_015284906
- XM_015275682
- XM_015281313
- XM_004936554
- XM_015282415
- XM_015285516
- XM_015284675
- XM_015280432
- XM_015288100
- XM_015280430
- XM_015285520
- XM_004935194
- XM_015297239
- XM_004943327
- XM_004935191
- XM_015284905
- XM_015281439
- XM_015274672
- XM_015280426
- XM_015282946
- XM_015291594
- XM_015286046
- XM_015282943
- XM_422312
